Set: faster
Species: Homo sapiens
Database: Harmonizome dataset GeneRIF Biological Term Annotations
Set type: biological term
Association: gene-biological term associations from literature-supported statements describing functions of genes
Measurement: association by literature curation

Genes (118):
- UTRN (utrophin)
- MGP (matrix Gla protein)
- MMP9 (matrix metallopeptidase 9)
- GRN (granulin precursor)
- HGF (hepatocyte growth factor)
- APOE (apolipoprotein E)
- F2 (coagulation factor II, thrombin)
- CABP1 (calcium binding protein 1)
- HRG (histidine rich glycoprotein)
- PNP (purine nucleoside phosphorylase)
- TACR1 (tachykinin receptor 1)
- NASP (nuclear autoantigenic sperm protein)
- TNNT1 (troponin T1, slow skeletal type)
- SLC30A8 (solute carrier family 30 member 8)
- HLA-DRB1 (major histocompatibility complex, class II, DR beta 1)
- IGFBP1 (insulin like growth factor binding protein 1)
- DICER1 (dicer 1, ribonuclease III)
- IL17A (interleukin 17A)
- MAPT (microtubule associated protein tau)
- PTGS2 (prostaglandin-endoperoxide synthase 2)
- CYP4F2 (cytochrome P450 family 4 subfamily F member 2)
- FGA (fibrinogen alpha chain)
- CYP46A1 (cytochrome P450 family 46 subfamily A member 1)
- ATXN3 (ataxin 3)
- ADRB2 (adrenoceptor beta 2)
- PDIA4 (protein disulfide isomerase family A member 4)
- PON2 (paraoxonase 2)
- CDKL3 (cyclin dependent kinase like 3)
- CXCR6 (C-X-C motif chemokine receptor 6)
- TMPRSS15 (transmembrane serine protease 15)
- EGFR (epidermal growth factor receptor)
- TP53BP1 (tumor protein p53 binding protein 1)
- CBS (cystathionine beta-synthase)
- ADRB1 (adrenoceptor beta 1)
- NOS2 (nitric oxide synthase 2)
- SLC6A4 (solute carrier family 6 member 4)
- ATXN1 (ataxin 1)
- PRNP (prion protein (Kanno blood group))
- VKORC1 (vitamin K epoxide reductase complex subunit 1)
- AGTR1 (angiotensin II receptor type 1)
- FGF7 (fibroblast growth factor 7)
- BDNF (brain derived neurotrophic factor)
- MPO (myeloperoxidase)
- TOP2A (DNA topoisomerase II alpha)
- ACRBP (acrosin binding protein)
- OPRM1 (opioid receptor mu 1)
- CCL17 (C-C motif chemokine ligand 17)
- ACTB (actin beta)
- EPO (erythropoietin)
- CRBN (cereblon)
- F2RL3 (F2R like thrombin or trypsin receptor 3)
- FAAH (fatty acid amide hydrolase)
- F7 (coagulation factor VII)
- EGF (epidermal growth factor)
- UGT1A6 (UDP glucuronosyltransferase family 1 member A6)
- SNCA (synuclein alpha)
- IL1B (interleukin 1 beta)
- SOD2 (superoxide dismutase 2)
- GCDH (glutaryl-CoA dehydrogenase)
- ENPP1 (ectonucleotide pyrophosphatase/phosphodiesterase 1)
- HLA-B (major histocompatibility complex, class I, B)
- RBP3 (retinol binding protein 3)
- ERBB2 (erb-b2 receptor tyrosine kinase 2)
- F2RL1 (F2R like trypsin receptor 1)
- RHO (rhodopsin)
- ACTN3 (actinin alpha 3)
- GJB2 (gap junction protein beta 2)
- TNFRSF6B (TNF receptor superfamily member 6b)
- TP53 (tumor protein p53)
- IL10 (interleukin 10)
- RAD51 (RAD51 recombinase)
- NEFH (neurofilament heavy chain)
- TOP1 (DNA topoisomerase I)
- KCNMA1 (potassium calcium-activated channel subfamily M alpha 1)
- SERPINA3 (serpin family A member 3)
- BRAF (B-Raf proto-oncogene, serine/threonine kinase)
- AXIN1 (axin 1)
- HLA-A (major histocompatibility complex, class I, A)
- KCNH2 (potassium voltage-gated channel subfamily H member 2)
- TG (thyroglobulin)
- TNF (tumor necrosis factor)
- ATXN2 (ataxin 2)
- IL1RN (interleukin 1 receptor antagonist)
- PTTG1 (PTTG1 regulator of sister chromatid separation, securin)
- NPY (neuropeptide Y)
- KLK3 (kallikrein related peptidase 3)
- FCGR2A (Fc gamma receptor IIa)
- PROM1 (prominin 1)
- CD24 (CD24 molecule)
- ING4 (inhibitor of growth family member 4)
- PTGS1 (prostaglandin-endoperoxide synthase 1)
- USH2A (usherin)
- FHL2 (four and a half LIM domains 2)
- SERPING1 (serpin family G member 1)
- NOS1 (nitric oxide synthase 1)
- APOC2 (apolipoprotein C2)
- MDC1 (mediator of DNA damage checkpoint 1)
- TRHR (thyrotropin releasing hormone receptor)
- DRD4 (dopamine receptor D4)
- KCNC3 (potassium voltage-gated channel subfamily C member 3)
- CYP2A6 (cytochrome P450 family 2 subfamily A member 6)
- FCGR2B (Fc gamma receptor IIb)
- GDF15 (growth differentiation factor 15)
- IL7R (interleukin 7 receptor)
- CABP5 (calcium binding protein 5)
- F8 (coagulation factor VIII)
- CLU (clusterin)
- IGF1 (insulin like growth factor 1)
- SOD1 (superoxide dismutase 1)
- LEP (leptin)
- HSD11B2 (hydroxysteroid 11-beta dehydrogenase 2)
- COMT (catechol-O-methyltransferase)
- DNM2 (dynamin 2)
- EIF2AK2 (eukaryotic translation initiation factor 2 alpha kinase 2)
- DMD (dystrophin)
- ACE (angiotensin I converting enzyme)
- BACE1 (beta-secretase 1)
- PLA2G2A (phospholipase A2 group IIA)
